PMC9279158-41588 2022 1100 MOESM3 ESM.xlsx-Supplementary Table 8-Gregorieff YAP DOWN
Homo sapiens, Enrichr library Rummagene signatures

Study: PMC9279158
Set type: gene sets mined from supplementary tables of open-access papers
Resource: https://rummagene.com/

Labelled down (1109):
MOCS1, ACE, DUOX2, PDGFB, NLRC3, MRPL34, KCNK16, SIGLEC15, TIPE1, CHDH, CYP2E1, FOXO4, FCGBP, FAR2, EBPL, SCGN, COX7A1, GPR157, CNNM1, ST3GAL1, DMPK, GLA, SFRP5, PDK1, SLC16A10,
ALDH1B1, PROZ, UBE3D, RAD51B, CXXC5, N4BP2L1, PLAC8, SYPL2, ULK1, CCL25, ARRDC3, UPP1, RPA3, SORD, RETNLB, SLC25A45, UGT1A1, ENTPD8, MYCL, CD244, ATP8A1, APOC3, VDR, ACOT11, ITGAM,
CDCA7L, ST3GAL3, ANG, B4GALNT4, UGT1A10, MGAT3, SESN3, MTTP, AK4, NEU3, CREB3L1, UQCR11, BBOX1, NOXA1, GUCA2B, RNF152, BAMBI, PPM1J, CD302, SLC9A5, TRIM2, TMCO4, LYVE1, PFKM, RCCD1,
GDPD2, CHGA, NEURL2, MTCH2, GUCA2A, MERTK, DDHD2, TFF3, NAV2, MCOLN2, GUCY2C, ACP3, ABCD1, FMO5, SLC12A8, FSD1L, RASD2, ITLN2, EFNA4, IFI30, UGT2A3, RETSAT, SIAE, TMEM97, ITLN1,
PTPRN2, MLXIPL, GDE1, MS4A10, PLBD1, PYROXD2, MYB, CLDN15, ITPKA, SLC46A3, ATP2C2, OCIAD2, SELENOM, RCOR2, NUDT12, TMOD4, LRRC56, BCAS1, UGT1A7, TYMP, SLC6A7, AMIGO2, OCM2, MYL6B, ANKLE1,
ALDH3A2, GLCCI1, QDPR, ARL4D, BEND7, TMEM64, SAXO6, SPIB, CTTNBP2, EFR3B, FGF1, TNFSF12-TNFSF13, PLA2G4A, HES6, MT-ATP6, SLC27A6, CST6, CEP68, TERT, GLB1L, VEGFC, GALNT7, PRAP1, SLC25A35, MME,
RNASE4, FAHD2B, CD74, SLC18A2, JAML, ATP8A2, VIM, MPZ, APOA2, EHF, FEV, ARHGAP9, SLC7A9, NNT, RAD54B, TEAD2, FAM117A, CLEC2D, UCN3, FADS2, RGN, BFSP1, XKR5, GSTM5, HOOK1,
COQ8A, RAP1GAP, TOMM40L, SLC34A2, SLC25A23, UGT1A4, ZG16, NCALD, MCTP2, GRK3, GGT7, UXT, CHGB, NIT2, LCP1, AK4P3, PCNX1, UROD, IL17RD, NAPRT, IDH1, HSD17B13, TSLIG3C, SPP2, BAIAP2L2,
PFKFB4, TFRC, SNX20, PSMB9, SLC16A6, MNX1, HACL1, C8G, FBXL20, PYCARD, GCAT, MIGA2, REG3A, PDCD4, COX7B, CAMK4, EPHB4, BCL7A, BEX4, TRIM72, CDCA7, WEE1, NARF, GJB1, FLVCR1,
TIFA, EMC9, TCN2, DGAT1, RASA4B, SELENOP, GRAMD1C, CYB5A, RGMB, LMX1A, NRG4, LMCD1, SDHD, CLPS, HPGDS, TFPI2, LRP4, ATP1A1, RASA3, CBX8, SERINC3, MRO, GPX2, ATP6AP2, PCMTD2,
YPEL3, TGFBI, ADH1A, CYTIP, REEP6, CREB3L3, CTSS, GPRIN3, ACY1, PRSS41, BPGM, TM4SF5, DMBT1, CD177, ALDOB, RAB3D, GOLT1A, SLC3A1, CHCHD7, GLT1D1, HDDC2, FABP6, KBTBD11, STEAP3, CERS6,
UNC5CL, RORC, PISD, ABCG5, PLA2G5, DHRS4L2, SEMA4G, FAHD1, OLFM4, SLC4A5, NRTN, ERN2, PDE9A, APLP1, MMD, PAQR9, KIT, ACP5, GFRA3, RNF43, HSD11B2, DYRK1B, CKB, SLC35E3, UGT1A9,
DNAJC12, SESN1, TTC39C, RASL12, HADH, TNFSF12, TEX12, PREPL, TXNDC16, TREH, HPD, KIF12, SLC47A1, SRL, MPZL1, SLC16A12, PLA2G10, APOBEC2, GIMAP1, TTC36, IDO1, FABP2, COX7C, SLC17A1, VPS13D,
SLC28A3, SLC47A2, FAS, ANKRD22, CBS, NME3, HNF4G, FCGRT, SLC37A4, GLYCTK, SLC5A11, DCXR, FMO4, TPSG1, CPLX2, SYNPO, RASSF4, EHHADH, PDE3A, SCARB1, RTN4RL1, PDK2, SLC2A9, MTARC1, PCSK1,
SHPK, SMPD2, CRP, IFITM3, WBP1, LTB4R, ADRA2A, LGALS2, PDE2A, ERN1, GALNT11, PLEKHO2, CD36, TNFRSF11A, LGI4, RAB15, NEIL3, C1QTNF12, TOX, NAPEPLD, TRIM38, ADGRG1, PLXNB1, SLC25A34, SOX4,
NOXO1, TMEM59, CAPN9, TRPA1, PKIG, TSPAN1, PRODH2, TSTD1, HCK, KSR1, PDSS1, BCKDHA, CTRB1, TAC1, FMO1, GRB7, D2HGDH, GGT1, OTOP3, ENTPD7, MBOAT2, LRRC26, ZFP41, PHF21B, TRPM5,
EPHB2, ARSB, B2M, ESRRG, PPT1, CFI, CREB3L4, TSPAN3, CD24, FBXO48, GMDS, SLC12A7, LZTS3, ESAM, OCM, PIGR, NR1D2, SCML4, ANGPT4, ZNF394, SH3BGRL, ANGPT2, ATP6V0E2, ANKRD37, PAPLN,
SLC35F2, TC2N, MS4A12, GDPD1, BHLHA15, BET1, RNF144B, INSL6, CCNB1IP1, NECTIN1, DEPTOR, LY75, LHPP, PCDH8, DHRS3, NPL, CFTR, ABAT, ADH4, SLX1B, RPS28, STMN1, UQCRHL, SLIT2, SLC30A10,
CBR1, CRACR2A, AFP, PSMB8, ADGRD1, FOXA3, NDRG1, GALNT12, CARD11, GCNT4, SMOC2, ATP5IF1, TSPAN13, TIPARP, MMP7, TXNDC5, ACOT2, IL17RB, OAT, GSTA3, DECR1, NAALADL1, FAHD2A, GIP, BCL2,
SCG2, FUCA1, NAGS, OTC, P2RY6, EPHB3, ETV4, UGT1A3, ANXA13, KCNE3, BMP7, CBX7, GPAM, GOLM1, ALCAM, CMC1, PLOD2, PTGR1, RILP, TTR, SORCS2, PRLR, RASA4, BNIP3, GAL3ST2,
EXPH5, KCNQ1, EFNA1, SLC16A3, SLCO2B1, PTHLH, TMIE, DHCR7, INSM1, RBP2, HSD17B4, FABP1, LPIN1, GSTM2, NLRC4, SPDEF, POU2F3, TTYH3, LGR5, ASAH2, TMEM86A, HACD3, MSRA, NMRAL1, CEP72,
OSGEPL1, KLHL24, SCP2, ARG1, PTPRO, TKFC, BRCA2, JAKMIP1, VWA2, SDSL, S100G, SLC5A1, SLC10A5, ABCB9, SOAT1, CCDC28A, EXTL1, CELA1, CCDC3, GSTM1, HMX3, APCDD1, HAGH, TEF, TMEM45B,
NR0B2, TCF4, ATF7IP, PTER, HES2, PLEKHF1, ALDH18A1, ACRBP, AMER1, ACER1, FCAMR, CDC73, MARCKS, DHRS11, MGST2, ACSS1, ARSG, SLC17A4, GPR22, PCP2, GRAMD1A, DDC, NIPSNAP1, ZDHHC14, SIPA1L2,
DNASE1, KY, FTH1, ABHD14A, FOXA2, DPP4, CD83, PRPS2, CHEK2, MTARC2, NR2E3, TNIK, ASPH, KLHDC9, FAM3D, NTS, EDN2, RABGAP1L, SLC27A4, TBC1D14, MTX3, R3HDML, EFNA3, ALDH9A1, BACE2,
VAV3, CLYBL, ARMCX1, ACOT4, INPP5J, ENPP7, NDST1, CPS1, LRP2BP, CASP6, PRSS12, ID4, FAAH, SLC14A1, MT-ATP8, SLC30A2, ACSL1, TIAM1, FAM13A, YIPF1, CD200, TNFSF13B, PHYH, UGDH, CAPN8,
AMPD3, MAP2K6, PROS1, SLC9A3, GPT, SEMA4C, AMBP, ADGRG7, LRP1, ABCA1, DLL4, SLC43A2, CCNJL, TTC39A, SLC25A42, SH2D6, SCD, USP49, MROH2A, HEPACAM2, BCL11B, FRYL, AGR2, ARHGEF26, GGT2P,
DLL1, APOA4, IRF8, SLC13A2, TTC23, MEP1A, MTERF2, CASP1, TMEM37, DIO1, SEC14L2, ZFAND1, MAOB, PEX1, MATK, ARG2, GPR35, IGFBP4, FABP5P3, RCBTB1, NAV1, PPARA, HDHD3, ASCL2, PLCH1,
AADAC, INSIG1, MCF2L, FER1L6, DNAJB13, TSGA10IP, ATP7B, PKLR, IFITM2, CELF3, MORN2, SLC35A3, DNM1, AMN, BPNT1, ELL3, SARDH, ACAA2, AMACR, MXD4, GDPD5, THNSL2, GGTLC3, FFAR2, DPYD,
SBK1, STAP2, MAST3, ANO9, TBC1D8, IYD, PCP4L1, PALM, LEAP2, PXYLP1, CC2D2A, ALOX5AP, SPINK4, MAP4K2, ETV5, BST1, PLA2G2F, VWA5B2, PIK3R3, FCHSD2, SLX1A, GSTM4, NOTCH1, TPH1, TCAF2C,
SMARCA2, NPC1L1, HEXB, TMEM42, GSTA2, RAB43, LY75-CD302, NKX2-2, HOPX, TEC, ALDOC, CUEDC1, FGL2, MICAL1, BCHE, ACOT1, WNT3, SLC12A2, SLC22A1, MGST1, RAC2, SLC6A19, AGMO, YPEL2, CAMK2N1,
SLC23A1, ENGASE, LFNG, SLC35G1, SLC28A1, GRAMD2B, NRARP, MYCLP1, KCNF1, THRB, ABHD14B, DBP, ATOH1, SHF, TNFRSF19, GGTLC1, KLHL17, LCLAT1, UPK3B, NOX1, G0S2, NHERF4, AQP4, UNC93B1, NEUROG3,
CDA, GUCA1ANB-GUCA1A, TMED6, KYAT1, TNFSF10, TMEM132A, DHRS4, GLRX, CTRB2, NETO2, MSI1, SYDE2, TCF7, PTPN22, ALDH1A1, SYTL1, FAM117B, SLC2A10, PANK3, FBLN1, ATP5MG, PON3, ARRDC2, IRAG2, CAT,
RASSF5, TBC1D4, SEMA6D, ANO7, APOC2, MT4, TMEM163, COX7A2P2, CPN1, SLC30A1, CSAD, VWCE, SOCS2, DNAJC28, EPHX2, TMEM117, MID1, FXYD3, PINK1, H2AZ2, PGBD2, VKORC1, SLC16A13, SLC7A8, MEX3A,
OSBPL6, TEX9, ZBTB38, PNLIPRP1, SCN2B, GGACT, HYI, ZHX3, PGAM2, PRELP, GHR, TRAK1, SLC6A4, HABP2, HDAC11, SYCP3, PXMP4, TNFSF13, GALM, FAM151A, CHRM3, FUT8, SLC25A15, HDAC5, VIPR1,
TPPP, PNKD, RHBG, CEBPA, GCG, PRPSAP1, SLC2A2, RIMS4, CLDN2, DUOXA2, TMEM89, RGS13, SLC51B, AQP1, CFP, DPEP1, HEMGN, UGT1A8, LTB4R2, GALNT5, RNF186, SP5, GSTA5, BARX2, PRRX1,
SPHK1, ATP1B1, AGR3, B3GALT5, SLC41A2, PPP1R1B, XKR9, SCIN, GSTT1, SH2D7, CD38, SLC36A1, PSMB10, CNDP1, LCT, SIDT1, CYP2U1, VAV1, SMPD3, GGT3P, LRAT, MOGAT2, SLC22A4, CEP78, ACE2,
GIMAP5, GSTM3, SCAMP1, PHETA1, UPB1, KHK, KLHL8, PHLPP2, BTD, RNASE1, FZD4, POLG2, GNG11, FAM53B, ACAD11, RNF167, GSTA1, ABCC2, SLC26A3, FAM78A, BCL2L15, ST3GAL4, GRK5, SERPINF2, GLTPD2,
PRKAG2, CTSA, APPL2, LRRC19, ALG6, DAB1, SLC27A1, BCO2, LPAR5, VTI1B, SEC16B, SLC15A1, SCRN2, FAABTP, PDIA2, GLB1, PM20D1, SLC5A8, RNF32, PGBD1, CDX1, MATN2, MACROD1, ALOX5, HMGCS2,
NAT8, CYB5R3, MANSC1, GCHFR, SHMT1, ADD3, KLK1, HSD17B6, SLC2A5, STX17, SLC25A44, WNK2, CLIC6, COMP, TLR1, AGT, BCL11A, AGMAT, TMTC4, AHCY, ATP2A3, GPER1, SYTL2, ADCY8, RAB27A,
MARCKSL1, TCEA3, PIPOX, GUCA1A, ATP10B, PYGL, SLC1A1, ATP5MGL, ACSM5, SLC25A36, KCTD14, ERO1B, TCAF2, SLC2A7, TM7SF2, MUC2, MAFB, BTNL2, FBP1, KDSR, GNPDA1, EPHX1, CCR9, BCO1, TAFA3,
CTSE, ISOC1, PAPSS2, KHDRBS3, COXFA4L2, PKDCC, BMP3, FMNL2, RCN1, PIK3R1, TMPRSS4, G6PC1, RBP7, GCDH, DGAT2, MDH1, ABL1, CITED4, LIPN, WIPI1, RANGRF, SLC7A4, SIGLEC14, ADH1B, VWA1,
DHRS4L1, MLEC, TENT5C, NR5A2, RIMBP2, KLKB1, GPD1, USP2, PER3, RGS2, GPLD1, RRAGD, SLC27A2, PGAP6, RALGPS1, GAMT, TPD52L1, SIGLEC5, DACH1, PCDH19, ABCC6, SYCE3, KCNJ2, FABP5, PIK3R5,
NAT8B, DEFA5, KIFC2, SEMA7A, GPR155, NRGN, ZC3H12D, LIPG, RXRA, STRIP2, TOX3, TMEM205, REC8, HUNK, SLC13A1, SLC37A2, MPC2, MREG, AXIN2, HPN, NQO1, MUC4, FFAR3, CENPP, FZD9,
GPR42, REP15, CASP3, SLC39A5, RAMP1, LRIG3, AQP3, SLC6A3, REG3G, AQP11, MPP3, GREB1, DEPDC1B, CASTOR3P, GGTLC2, NR1I3, NR1H3, SYT13, CASTOR2, BTG2, COX7A2, FGFRL1, NR3C2, LPGAT1, RASGRP4,
PHLDB1, UQCRH, ABCG8, UGT1A5, AQP8, DHRS1, HCN3, FERMT1, ADH1C
